Corneal Opacity
Rattus norvegicus, Rat Genome Database disease ontology annotations

Disorder occurring in the central or peripheral area of the cornea. The usual degree of transparency becomes relatively opaque.

Identifier: DOID:9008606
Synonyms: Corneal Opacities; Leukoma; Leukomas
Parent terms: is a corneal disease
Child terms with annotated genes: Peters anomaly (16); autosomal recessive cutis laxa type III (2); Winchester syndrome (1); Axenfeld-Rieger syndrome type 1 (2); arcus senilis (2); Microphthalmia and Mental Deficiency (2)
Evidence codes: ISO sequence orthology

Genes annotated directly (19):
- Aldh18a1 (aldehyde dehydrogenase 18 family, member A1): ISO from ClinVar PMID:25741868
- Arsb (arylsulfatase B): ISO from ClinVar PMID:17458871
- Asah1 (N-acylsphingosine amidohydrolase 1): ISO from ClinVar PMID:25741868
- Asxl1 (ASXL transcriptional regulator 1): ISO from ClinVar PMID:16412590
- Cyp1b1 (cytochrome P450, family 1, subfamily b, polypeptide 1): ISO from ClinVar PMID:25741868
- Frem1 (Fras1 related extracellular matrix 1): ISO from ClinVar PMID:25741868
- Galns (galactosamine (N-acetyl)-6-sulfatase): ISO from ClinVar PMID:10814710
- Glb1 (galactosidase, beta 1): ISO from CTD PMID:817853
- Ildr1 (immunoglobulin-like domain containing receptor 1): ISO from ClinVar PMID:24033266
- Jag1 (jagged canonical Notch ligand 1): ISO from CTD PMID:12022040
- Mcoln1 (mucolipin TRP cation channel 1): ISO from ClinVar
- Nfix (nuclear factor I X): ISO from ClinVar PMID:25741868
- Pex1 (peroxisomal biogenesis factor 1): ISO from ClinVar PMID:10447258
- Ptpn11 (protein tyrosine phosphatase, non-receptor type 11): ISO from ClinVar PMID:15520399
- Pus7 (pseudouridine synthase 7): ISO from ClinVar PMID:25741868
- Rab5c (RAB5C, member RAS oncogene family): ISO from ClinVar PMID:25741868
- Slc4a4 (solute carrier family 4 member 4): ISO from CTD PMID:18614622
- Tnfaip6 (TNF alpha induced protein 6): treatment, ISO PMID:20837529
- Tp63 (tumor protein p63): ISO from ClinVar PMID:10535733

Further genes annotated to more specific terms (22):
- Arhgap35 (Rho GTPase activating protein 35)
- B3glct (beta 3-glucosyltransferase)
- Bcor (BCL6 co-repressor)
- Bmp4 (bone morphogenetic protein 4)
- Caprin2 (caprin family member 2)
- Col4a1 (collagen type IV alpha 1 chain)
- Dab1 (DAB adaptor protein 1)
- Ephb2 (Eph receptor B2)
- Fat1 (FAT atypical cadherin 1)
- Fat4 (FAT atypical cadherin 4)
- Grcc10 (gene rich cluster, C10 gene)
- Hmgn2 (high mobility group nucleosomal binding domain 2)
- Kera (keratocan)
- Ldlr (low density lipoprotein receptor)
- Mmp14 (matrix metallopeptidase 14)
- Notch1 (notch receptor 1)
- Pax6 (paired box 6)
- Pitrm1 (pitrilysin metallopeptidase 1)
- Pitx2 (paired-like homeodomain 2)
- Prpf8 (pre-mRNA processing factor 8)
- Pycr1 (pyrroline-5-carboxylate reductase 1)
- Rarg (retinoic acid receptor, gamma)
